microRNA set: GO0030878 thyroid gland development
Species: Rattus norvegicus
Database: miEAA, miRWalk GO mature

microRNAs (1):
- rno-miR-23b-3p
